Organism: Homo sapiens
Source: ChEA3 tissue library, retina
Content: genes co-expressed with the factor in samples of this tissue

Co-expressed genes (300):
PRRC1, LEPROT, CBY1, CTD-2583A14.11, SLC16A2, ARHGAP17, TP53, UBE2G1, HSCB, SEC14L1, TRIM16, TMEM123, SH3BGRL, RAB13, SPTLC2, UBE2V1, IMPACT, TRIM16L, GID4, FBXL12, LAPTM4A, ATP11C, RBMS1, UBFD1, TAB2,
SPPL2A, DZIP1, ARF4, MARCHF5, BLMH, OTUD4, BIVM, PTTG1IP, RWDD2B, TPT1, RCOR1, AK3, CHSY1, STAMBP, MRPL45, TSPAN6, PHKB, WWTR1, SLC35B3, P3H1, OSTC, SEPTIN2, UBLCP1, ZNF565, DERL2,
SKI, ZNF599, CTD-2623N2.3, TLDC2, ACVR1, TBC1D2B, C22orf46P, ARL15, FKBP7, TTC23, GNG5, WIPI1, KDELR1, DUSP7, TPST2, ANTXR1, PARD6G, RBBP9, ARSD, TGFBR2, ZDHHC9, MTPN, ISG20L2, NAV1, SEC23IP,
SERTAD3, PDIA3, SELENON, ANP32B, GNAQ, RNF135, EIF2D, ABCC1, PLEKHG2, SEC11A, IVD, GGCX, SNX33, ACTMAP, USB1, P4HA1, KDELR2, NEK9, SNAP23, MAGT1, CD164, CMPK1, PTPN1, PRKX, TMEM253,
LHFPL2, BTN3A3, NRP2, BTG3, PRRG1, ZNF486, PCBP1, ZFAND3, TRIM5, TRIOBP, FUCA2, PHLDB1, SPRED3, F2R, ATF7, MED31, CYB5R3, SDCBP, RNFT1, ADAM10, HGSNAT, DLST, MEX3C, STAT2, SYNRG,
TEAD2, UBE2R2, SAMD4B, TSPAN14, TRAF5, TMEM214, LOXL1, VPS26C, REEP3, L3MBTL3, ANXA5, ELAC1, TCF7L1, NHSL3, PEX12, ZNF547, STARD3, TTYH3, ARCN1, TNFAIP8, CCNG1, NTN4, PML, STMP1, TP53I3,
CTNND1, WIPF2, PCGF2, PLEKHA2, C5orf24, SEMA3C, CFH, ELF1, HDIP1, EIF5B, HSP90B1, SLFN5, SSPN, ERBB2, PHF23, CREB3L2, ASIC5, DNAI3, POFUT2, SHB, ZNRF3, SLC39A7, UBE2A, KRT10-AS1, POGLUT1,
TNFRSF10B, SEC24D, ASCC2, BTN2A2, RUNX1, PSME3, SSR2, PITPNB, DAP, CERS2, CHST14, P4HA2, PTK7, TMX3, TGIF1, ATOSB, MPZL1, ZBED3, VAT1, ZC3H7A, ECHDC1, AC084219.2, SLC12A8, TGIF2, VAMP3,
LRCH2, RPL39, PHTF2, DPAGT1, LTBP3, CNN2, ADSL, SPG21, DYNLT1, SPATS2, SLC2A10, LAMC1, GNPTAB, YES1, RP11-134F2.8, TMOD4, CMBL, MMADHC, TP53RK, AP3B1, TATDN2, SEC31A, NFE2L3P1, STT3A, MORC2,
ZNF468, C14orf119, PPIB, TMEM256-PLSCR3, ABHD15, MGST1, MRPS6, LTA4H, ARPC5, CTC-559E9.6, ZNF18, TRAM1, UACA, RAP2C, SF3B4, TNS3, PTPRE, MCU, TRAF3IP2, NEK6, AP003419.11, CSNK2A2, FBXO7, CRTAP, NUS1,
STK38, SDF2, PAK2, RBM7, VAMP7, IL17RA, KCTD11, ARMCX3, TLCD3A, SPATA12, UBAP2L, VN1R81P, CDH15, MAN2B1, RHOJ, CD276, NXT2, FBXW8, NIPSNAP3A, GRAMD2B, POPDC1, DNAJB11, NARF, GPX8, CBX3P2,
COPB1, ZNF222, WASF2, FZD6, SUFU, PABPC1, PDLIM5, SPTLC1, EIF3D, PDIA6, PDCD7, APOBEC3F, SH3BP4, TWSG1, LIMK1, TMEM64, MBTPS2, NME4, KIF1C, RAB34, ZNF846, SRP19, SNAP29, NECTIN2, PTPN14

Transcription factor: ZNF561 (zinc finger protein 561)
